hyperglycemia
Rattus norvegicus, Rat Genome Database disease ontology annotations

Abnormally high BLOOD GLUCOSE level.

Identifier: DOID:4195
Synonyms: Hyperglycemias; Postprandial Hyperglycemia; Postprandial Hyperglycemias
Parent terms: is a glucose metabolism disease
Child terms with annotated genes: glucose intolerance (70); Childhood-Onset Spasticity with Hyperglycinemia (1)
Evidence codes: IDA direct assay; IEP expression pattern; IMP mutant phenotype; ISO sequence orthology

Genes annotated directly (99):
- Ada (adenosine deaminase): IEP PMID:12472193
- Adipoq (adiponectin, C1Q and collagen domain containing): ISO from CTD PMID:29991592
- Adipor1 (adiponectin receptor 1): IEP PMID:16326833
- Adm (adrenomedullin): ISO from CTD PMID:33491863
- Adrb1 (adrenoceptor beta 1): IEP PMID:21831645
- Ager (advanced glycosylation end product-specific receptor): ISO from CTD PMID:24036142
- Akr1b1 (aldo-keto reductase family 1 member B1): IEP PMID:17211565
- Asip (agouti signaling protein): ISO from CTD PMID:25620042
- Avp (arginine vasopressin): IDA PMID:16497839
- Ca5a (carbonic anhydrase 5A): ISO from ClinVar PMID:25741868
- Cacna1e (calcium voltage-gated channel subunit alpha1 E): ISO PMID:11735114
- Casp8 (caspase 8): ISO PMID:19194987
- Cbl (Cbl proto-oncogene): IEP PMID:16644676
- Ccl11 (C-C motif chemokine ligand 11): ISO PMID:20841614 | treatment, ISO PMID:23893332
- Ccl2 (C-C motif chemokine ligand 2): ISO from CTD PMID:29035695
- Cd163 (CD163 molecule): ISO from CTD PMID:29035695
- Cd40 (CD40 molecule): ISO from CTD PMID:29035695
- Clcnkb (chloride voltage-gated channel Kb): ISO from ClinVar PMID:17185149
- Cnr2 (cannabinoid receptor 2): ISO from CTD PMID:32365865
- Cntf (ciliary neurotrophic factor): IEP PMID:1571789
- Cog7 (component of oligomeric golgi complex 7): ISO from ClinVar PMID:21811164
- Col3a1 (collagen type III alpha 1 chain): ISO from CTD PMID:20836762
- Cyp11a1 (cytochrome P450, family 11, subfamily a, polypeptide 1): IEP PMID:18353182
- Drd1 (dopamine receptor D1): IEP PMID:20339101
- Epas1 (endothelial PAS domain protein 1): IEP PMID:17914354
- F2 (coagulation factor II, thrombin): ISO PMID:18487475
- F7 (coagulation factor VII): ISO PMID:3240844
- Fbn1 (fibrillin 1): ISO from CTD PMID:20836762
- Gata6 (GATA binding protein 6): ISO from ClinVar PMID:25741868
- Gcg (glucagon): ISO from CTD PMID:18669601
- Gck (glucokinase): ISO from ClinVar PMID:10426385; ISO from CTD PMID:18056790 | treatment, ISO PMID:21937665
- Gip (gastric inhibitory polypeptide): ISO PMID:19174495
- Gipr (gastric inhibitory polypeptide receptor): IEP PMID:17505054; ISO PMID:10611300
- Glp1r (glucagon-like peptide 1 receptor): IDA PMID:15879053
- Gpr55 (G protein-coupled receptor 55): ISO from CTD PMID:30148676
- Gpx1 (glutathione peroxidase 1): ISO from CTD PMID:15184668 | treatment, ISO PMID:19819955
- Grk2 (G protein-coupled receptor kinase 2): IDA PMID:16478977
- Hcrt (hypocretin neuropeptide precursor): treatment, IEP PMID:12217430
- Hcrtr2 (hypocretin receptor 2): treatment, IEP PMID:12217430
- Hmga1 (high mobility group AT-hook 1): ISO from CTD PMID:23512162
- Hnf1a (HNF1 homeobox A): ISO from ClinVar PMID:15657605; ISO from CTD PMID:29753610
- Hnf4a (hepatocyte nuclear factor 4, alpha): ISO from ClinVar PMID:10768098
- Hp (haptoglobin): ISO PMID:3690840
- Hrh3 (histamine receptor H3): IDA PMID:11684344
- Hsd11b1 (hydroxysteroid 11-beta dehydrogenase 1): ISO from CTD PMID:14697232
- Hspd1 (heat shock protein family D (Hsp60) member 1): IEP PMID:15961182
- Hspg2 (heparan sulfate proteoglycan 2): ISO PMID:15056491
- Htr2a (5-hydroxytryptamine receptor 2A): IDA PMID:9128844
- Icam1 (intercellular adhesion molecule 1): IEP PMID:20495289
- Il1a (interleukin 1 alpha): ISO PMID:18211631
- Il1b (interleukin 1 beta): IEP PMID:17047293
- Il1rn (interleukin 1 receptor antagonist): ISO PMID:12679866
- Il6 (interleukin 6): ISO PMID:18608123; ISO PMID:18752089; ISO from CTD PMID:29035695
- Il7 (interleukin 7): ISO from CTD PMID:20376352
- Ins1 (insulin 1): ISO from CTD PMID:26887929
- Ins2 (insulin 2): ISO from CTD PMID:18056790; ISO from CTD PMID:8660453
- Insr (insulin receptor): ISO from CTD PMID:18056790
- Irs2 (insulin receptor substrate 2): ISO from CTD PMID:20028942
- Itgam (integrin subunit alpha M): ISO PMID:23686079; ISO from CTD PMID:29035695
- Itgav (integrin subunit alpha V): ISO PMID:11848444
- Klf11 (KLF transcription factor 11): ISO from ClinVar PMID:25741868
- Ldha (lactate dehydrogenase A): IEP PMID:12438314
- Lep (leptin): ISO from CTD PMID:19716478
- Lepr (leptin receptor): IMP PMID:26537785; ISO from CTD PMID:15093691
- Lepr<em4Lizh>: IMP PMID:26537785
- Map2k1 (mitogen activated protein kinase kinase 1): ISO from ClinVar PMID:25741868
- Mgrn1 (mahogunin ring finger 1): ISO PMID:16638826
- Mir155 (microRNA 155): ISO PMID:27711113
- Mmp9 (matrix metallopeptidase 9): IEP PMID:17272778
- Neurod1 (neuronal differentiation 1): ISO PMID:18811724
- Neurog3 (neurogenin 3): ISO PMID:17239820
- Nfe2l2 (NFE2 like bZIP transcription factor 2): ISO from CTD PMID:20086057
- Nos3 (nitric oxide synthase 3): ISO from CTD PMID:11696579
- Nqo1 (NAD(P)H quinone dehydrogenase 1): ISO from CTD PMID:23458895
- Nus1 (NUS1 dehydrodolichyl diphosphate synthase subunit): ISO from CTD PMID:33812996
- Parp1 (poly (ADP-ribose) polymerase 1): susceptibility, ISO PMID:10077636
- Pck1 (phosphoenolpyruvate carboxykinase 1): ISO PMID:16271515
- Pcsk1 (proprotein convertase subtilisin/kexin type 1): IDA PMID:17131142; IEP PMID:7883951
- Pdx1 (pancreatic and duodenal homeobox 1): IEP PMID:10512364; IEP PMID:12438314; ISO PMID:16983179; 2 more
- Pklr (pyruvate kinase L/R): IEP PMID:8605225
- Pla2g4a (phospholipase A2 group 4A): IDA PMID:7635966
- Pon1 (paraoxonase 1): treatment, ISO PMID:23267397
- Ppargc1a (PPARG coactivator 1 alpha): IDA PMID:22922125; IEP PMID:19367030 | treatment, ISO PMID:23499865
- Prdx4 (peroxiredoxin 4): ISO from CTD PMID:20446767
- Prkar1a (protein kinase cAMP-dependent type I regulatory subunit alpha): ISO from CTD PMID:29367455
- Prkcb (protein kinase C, beta): IDA PMID:15616014; ISO from CTD PMID:17443133
- Prkcz (protein kinase C, zeta): IDA PMID:12960081
- Prnp (prion protein): IDA PMID:17146448
- Ptch1 (patched 1): ISO PMID:16804411
- Ptgs2 (prostaglandin-endoperoxide synthase 2): ISO from CTD PMID:14514642
- Sdc1 (syndecan 1): ISO PMID:16810465
- Shc1 (SHC adaptor protein 1): susceptibility, ISO PMID:17360381
- Sim1 (SIM bHLH transcription factor 1): ISO from CTD PMID:18056790
- Sod1 (superoxide dismutase 1): treatment, ISO PMID:17272778
- Sp1 (Sp1 transcription factor): ISO from CTD PMID:11696579
- Tert (telomerase reverse transcriptase): ISO from CTD PMID:39265716
- Tf (transferrin): susceptibility, ISO PMID:16936158
- Tshb (thyroid stimulating hormone subunit beta): ISO PMID:7956715
- Zc3h10 (zinc finger CCCH type containing 10): ISO from CTD PMID:31775033

Further genes annotated to more specific terms (50):
- Adipor2 (adiponectin receptor 2)
- Agt (angiotensinogen)
- Agtr1a (angiotensin II receptor, type 1a)
- Ahr (aryl hydrocarbon receptor)
- Apoc3 (apolipoprotein C3)
- Ccl5 (C-C motif chemokine ligand 5)
- Cd36 (CD36 molecule)
- Cnr1 (cannabinoid receptor 1)
- Coq2 (coenzyme Q2, polyprenyltransferase)
- Cubn (cubilin)
- Cyp1b1 (cytochrome P450, family 1, subfamily b, polypeptide 1)
- Dusp1 (dual specificity phosphatase 1)
- Ech1 (enoyl-CoA hydratase 1)
- Frk (fyn-related Src family tyrosine kinase)
- Glrx5 (glutaredoxin 5)
- Gpx4 (glutathione peroxidase 4)
- Igf1r (insulin-like growth factor 1 receptor)
- Ikbkb (inhibitor of nuclear factor kappa B kinase subunit beta)
- Jak2 (Janus kinase 2)
- Lamtor5 (late endosomal/lysosomal adaptor, MAPK and MTOR activator 5)
- Lep<em1Sage>
- Lepr<em2Mcwi>
- Metrnl (meteorin-like, glial cell differentiation regulator)
- Mir125a (microRNA 125a)
- Mir34a (microRNA 34a)
- mt-Atp6 (ATP synthase 6, mitochondrial)
- Neil1 (nei-like DNA glycosylase 1)
- Nono (non-POU domain containing, octamer-binding)
- Nr1h4 (nuclear receptor subfamily 1, group H, member 4)
- Nr5a2 (nuclear receptor subfamily 5, group A, member 2)
- Pax6 (paired box 6)
- Pik3r1 (phosphoinositide-3-kinase regulatory subunit 1)
- Plac8 (placenta associated 8)
- Plekhs1 (pleckstrin homology domain containing S1)
- Prdx3 (peroxiredoxin 3)
- Prkaa1 (protein kinase AMP-activated catalytic subunit alpha 1)
- Prkaa2 (protein kinase AMP-activated catalytic subunit alpha 2)
- Rapgef3 (Rap guanine nucleotide exchange factor 3)
- Rarres2 (retinoic acid receptor responder 2)
- RT1-Ba (RT1 class II, locus Ba)
- Scd (stearoyl-CoA desaturase)
- Sirt1 (sirtuin 1)
- Slc12a2 (solute carrier family 12 member 2)
- Slc27a1 (solute carrier family 27 member 1)
- Sqstm1 (sequestosome 1)
- Tlr4 (toll-like receptor 4)
- Tmem70 (transmembrane protein 70)
- Wfs1 (wolframin ER transmembrane glycoprotein)
- Wfs1<em1Ptsn>
- Xbp1 (X-box binding protein 1)
